Organism: Mus musculus
Source: UniBind robust binding sites (part 4 of 8)
Method: ChIP-seq peaks with a well-placed motif match, within 1000 bases of a transcription start site; from most of the collection's experiments

Genes with a site, most supported first, continued:
Ncstn, Copa, Dcaf8, Igsf9, Opn3, Chml, Gm26801, Cdc42bpa, H3f3a, H3f3aos, Nvl, Capn2, Tgfb2, Gm29491, Smyd2, Tatdn3, Nsl1, Rcor3, A730013G03Rik, Syt14, 4930503O07Rik, A330023F24Rik, Mtrf1l, B430219N15Rik, Zc3h12d,
Ust, Perp, Cenpw, Trmt11, Rwdd1, Gm48045, Tube1, Fam229b, Slc60a2a, Gtf3c6, ENSMUSG00000065870, Snord3a, Mical1, Smpd2, Ppil6, Scml4, 9030612E09Rik, Crybg1, ENSMUSG00000075162, Man1a, Gm16998, Smpdl3a, Hk1, Supv3l1, 4930507D05Rik,
1110002J07Rik, Gm26576, Gm16220, Slx9, Ube2g2, Krtap10-28, Krtap10-21, Pfkl, Gatd3a, Mier2, Cnn2, Adamtsl5, Onecut3, Ap3d1, Dot1l, Lmnb2, Sgta, Txnrd1, Slc41a2, Rtcb, Chpt1, Scyl2, 1500026H17Rik, Bltp3b, Nedd1,
Gm32468, Gm48880, 5730420D15Rik, Mrpl42, Ube2n, Gm48768, Csrp2, Gm48851, Thap2, Nup107, ENSMUSG00000112711, Wif1, Tbc1d30, Tbk1, Srgap1, Rxylt1, B4galnt1, Mars1, Nab2, Spryd4, Rnf41, Pym1, ENSMUSG00000087111, Ascc2, Ube2d-ps,
Gm11998, Peli1, Wdpcp, Mdh1, Commd1b, Pus10, Pex13, Bcl11a, Ppp4r3b, Chac2, Dock2, Rars1, Trim7, Gm26542, Canx, Zfp354b, Nhp2, Ppp2ca, ENSMUSG00000093006, Kif3a, A430108G06Rik, Rad50, Hint1, Galnt10, Gm12247,
Gemin5, Irgm2, Gm12258, Trim11, 2310058D17Rik, B9d1, ENSMUSG00000060808, Cox10, ENSMUSG00000087497, Gas7, Gm12305, Rpl26, Cyb5d1, Naa38, Trp53, Sox15, Ctdnep1, Elp5, ENSMUSG00000105100, Dlg4, Pelp1, Rpain, Nup88, Mir132, Mir212,
Mir22hg, Vps53, Glod4, Mrm3, Gosr1, Taok1, ENSMUSG00000085941, Nf1, 5730455P16Rik, Lig3, Gm11423, Slfn10, Ap2b1, Ddx52, Mrm1, Vmp1, Ptrh2, Hlf, Luc7l3, Atp5mc1, Snx11, Scrn2, Gm11574, Mrpl45, Socs7,
Mllt6, Snora21, Rpl23, Pgap3, Grb7, Zpbp2, Cdc6, Smarce1, Krtap1-4, Krtap4-16, Krtap9-21, Hspb9, Rab5c, Stat5b, Mlx, Becn1, Gm11618, Brca1, Dhx8, Adam11, Dcakd, Mapt, Cyb561, Gm9910, Dcaf7,
Map3k3, ENSMUSG00000075480, Cd79b, Snord104, Gm22711, ENSMUSG00000105884, Nol11, Helz, ENSMUSG00000059706, Cog1, Kif19a, Gprc5c, Armc7, Jpt1, Sumo2, Caskin2, Acox1, Ten1, Foxj1, Ube2o, Gm11729, Gm34418, ENSMUSG00000054418, Sgsh, Slc26a11,
Rptoros, P4hb, Cenpx, Gps1, Rfng, Csnk1d, Narf, Tbcd, Adcy3, Nbas, Ntsr2, Kcnf1, Mboat2, 2900060N12Rik, Eipr1, Dld, Mipol1, Prps1l3, Foxa1, Gemin2, Fancm, Gm47870, Rps29, ENSMUSG00000099021, ENSMUSG00000105788,
ENSMUSG00000106279, Lrr1, Klhdc1, Sos2, Gm3086, Actr10, Pcnx4, Snapc1, 4930426I24Rik, Pals1, Gm5654, Gm47752, ENSMUSG00000097729, Rbm25, Zfp410, Gm47484, Syndig1l, Prox2, Eif2b2, Gm47863, Cipc, Slirp, ENSMUSG00000079036, Ston2, Gm36756,
Tc2n, Asb2, ENSMUSG00000088789, Atg2b, Gskip, Vrk1, Yy1, Traf3, Adss1, ENSMUSG00000103898, Gpr132, ENSMUSG00000104729, Tex22, ENSMUSG00000065158, B3galnt2, Inhba, Btn1a1, ENSMUSG00000104750, H2ac4, ENSMUSG00000106203, Dusp22, Serpinb9, Nqo2, Gm47065, Pxdc1,
Gm15908, Gm29458, ENSMUSG00000114665, ENSMUSG00000114828, Ssr1, Txndc5, Bloc1s5, Gm47400, Slc35b3, ENSMUSG00000096932, Dtnbp1, Nhlrc1, Dek, ENSMUSG00000114681, Phf2, ENSMUSG00000086889, Nxnl2, Sptlc1, Hrh2, ENSMUSG00000025867, Faf2, B4galt7, Gm47104, Mir874, Hnrnpa0,
Gm47918, Platr25, ENSMUSG00000096098, Zfp87, Gm26965, Ndufs6, Trip13, Brd9, Rhobtb3, Arb2a, Mef2c, Pde8b, F2rl2, Gcnt4, Ankra2, Utp15, Map1b, Bdp1, Serf1, ENSMUSG00000097022, Smn1, Dimt1, Smim15, Depdc1b, ENSMUSG00000090358,
Ndufs4, Gm10734, Nim1k, ENSMUSG00000114369, Flnb, Thoc7, Psmd6, Gm47743, Ube2e2, Rtraf, Zswim8, Ndst2, ENSMUSG00000114875, Gm23502, Gm47920, Il17rd, Hacl1, Btd, Gm49387, Ogdhl, Cnih1, Gm48933, Dlgap5, Trav13n-4, Prmt5,
Ajuba, Bcl2l2, Gm20521, Ngdn, Dcaf11, Irf9, Ripk3, Ska3, Mrpl57, Zdhhc20, Spryd7, Dleu7, Wdfy2, Mir8098, Clu, ENSMUSG00000114446, Bin3, Fhip2b, Tpt1, Gm4285, Ccdc122, Lacc1, Cnmd, Mycbp2, Rap2a,
Tm9sf2, ENSMUSG00000085615, Pcca, Otulinl, Ankrd33b, Cct5, Atpsckmt, Rpl30, ENSMUSG00000115685, Nipal2, Polr2k, Ncald, Gm49312, Trps1, Rad21, Taf2, Deptor, Gm36677, Gm37947, Peg13, Trappc9, Chrac1, Pycr3, Iqank1, Adck5,
Pvalb, Elfn2, Card10, Gm49510, Mir1943, Kdelr3, Tomm22, Mief1, Xpnpep3, St13, ENSMUSG00000103520, Rangap1, Polr3h, Rrp7a, A4galt, Arfgap3, Mcat, Ttll12, ENSMUSG00000115925, Samm50, Atxn10, Gtse1, Twf1, Arid2, Amigo2,
Rpap3, Gm49437, ENSMUSG00000116506, I730030J21Rik, Eif4b, Spryd3, Aaas, Gm36246, Itga5, Pam16, Hmox2, Rogdi, Nagpa, Gm26822, A930007A09Rik, Gm18334, Spag6l, Ccdc116, Ydjc, P2rx6, Lrrc74b, ENSMUSG00000116777, Ess2, Gm49601, Cdc45,
Ufd1, Iglj1, Eif2b5, 1300002E11Rik, Gm49607, Tra2b, ENSMUSG00000116847, Dnajb11, Tbccd1, Opa1, Ppp1r2, Gm46560, Gm536, Ubxn7, Dynlt2b, Cd86, Stxbp5l, Ccdc191, Qtrt2, Gtpbp8, Cep97, St3gal6, Mrpl39, Hemk2, Scaf4,
Mir6367, Atp5po, ENSMUSG00000087190, Setd4, Dyrk1a, ENSMUSG00000117289, Mx2, Ripk4, C2cd2, ENSMUSG00000023795, Arid1b, Dynlt1a, Igf2r, ENSMUSG00000089525, Tbp, Prdm9, Riok2, Gm53028, Ppp2r1a, Gm49761, Zfp40, Ccnf, Noxo1, Gfer, Rps2,
Snora64, Snora78, ENSMUSG00000090101, Spsb3, Nubp2, Mapk8ip3, Baiap3, Sox8, Cerox1, Fbxl16, Rab40c, Capn15, 1700022N22Rik, Rab11fip3, Fam234a, Luc7l, Bltp3a, Fance, Cdkn1a, ENSMUSG00000117050, ENSMUSG00000117575, ENSMUSG00000013562, Gm50455, Akap8, Zfp799,
Ndufa7, Rps28, H2-K2, Gm50335, H2-Ab1, Ppt2, Gm20460, Nelfe, Skic2, 1110038B12Rik, Vars1, ENSMUSG00000096022, Aif1, H2-D1, Tubb5, Rpp21, Ppp1r11, Slc25a27, Cyp39a1, ENSMUSG00000117287, Tjap1, Rrp36, Ppp2r5d, Gtf2f1, ENSMUSG00000109739,
Khsrp, Gm49866, Rab31, Ddx11, Gm9320, Spdya, Ltbp1, Zfp36l2, Thada, Plekhh2, Epas1, Gm6225, Cul2, Snrpd1, Gprasp3, Ino80c, Sap130, Kdm3b, Matr3, Spata24, Gm50318, Hars1, Hars2, Dcp2, Pggt1b,
Tmed7, Eif1a, Csnk1g3, Aldh7a1, Adrb2, Malt1, Ccbe1, Gm15958, B430212C06Rik, Spire1, Rnmt, Mims1, Ctif, Ier3ip1, ENSMUSG00000117732, Slc14a1, Top6bl, Rin1, Yif1a, Rab1b, Klc2, ENSMUSG00000117710, Sart1, ENSMUSG00000117959, Fam89b,
Gm37376, Snx15, Arl2, Fermt3, Atl3, Gm25894, Nxf1, Tmem179b, Ttc9c, Gm50346, Tmem216, Tmem138, Cyb561a3, Tmem109, Dtx4, Nmrk1, Smc5, Ptar1, Pank1, Gm47735, Noc3l, Slit1, Frat1, Entpd7, Dnmbp,
Ndufb8, Sema4g, Mrpl43, Twnk, Pprc1, Ina, Pcgf6, Sh3pxd2a, Cfap43, Casp7, ENSMUSG00000043623, Fam204a, Zfp950, Cdnf, Msantd7, Hspa14, Gm13185, Sephs1, Trdmt1, Bmi1, Psd4, Dph7, Gm53031, Nelfb, Ptgds,
C8g, Fbxw5, Gm13563, Surf2, Surf1, Wdr5, Ntng2, 6530402F18Rik, ENSMUSG00000048316, Odf2, Gle1, Exosc2, Nup214, Prrc2b, ENSMUSG00000094382, Golga2, St6galnac4, St6galnac6, Ak1, Garnl3, Mvb12b, Hspa5, Rab14, Dab2ip, Gm13474,
Mir5129, Mmadhc, Gm13483, Tnfaip6, Fmnl2, Prpf40a, Gpd2, ENSMUSG00000054181, Upp2, Grb14, Ttc21b, Ppig, Erich2, Erich2os, Chn1, Atp5mc3, Zswim2, Selenoh, Med19, Tmx2, Gm28635, Psmc3, Gm13778, Ddb2, Arfgap2,
Alkbh3, Hsd17b12, Api5, Trim44, Fjx1, Eif3m, Dnajc24, ENSMUSG00000074981, Lin7c, Srp14, Gm14137, Tmem87a, Gm52968, Mapda, Lcmt2, Sord, Gatm, Slc30a4, Dut, Cops2, Sppl2a, Nphp1, Gm29010, Mertk, AI847159,
Stk35, Slc4a11, Hspa12b, Tmem230, Mcm8, Trmt6, Pcsk2, Pcsk2os1, Zfp133-ps, Sec23b, Naa20, Crnkl1, Insm1, Thbd, Napb, Entpd6, Scrt2, Rbck1, Trib3, Zcchc3, Dusp15, Cbfa2t2, Eif2s2, Srsf6, Pigt,
Zfp335, Zfp335os, Cass4, Bmp7, Vapb, Ogfr, Dido1, Ppdpf, Zgpat, Arfrp1, Polr3k, Pde7a, Hps3, Eif5a2, 1700112D23Rik, Rpl22l1, ENSMUSG00000103827, Zfp639, Mfn1, Fxr1, Gm43077, Mccc1, Mccc1os, Acad9, Bbs12,
Afg2a, Nudt6, Gm5148, Gm2447, Spart, Commd2, Ankub1, ENSMUSG00000036381, P2ry12, Gmps, Lekr1, Shox2, Schip1, Glrb, Map9, Tmem154, Rps3a1, Gm37933, Pear1, Gm19439, Pmf1, Lmna, Khdc4, Gm43714, Efna1,
ENSMUSG00000086389, Shc1, Ltap1, Ubap2l, Gm53012, Crtc2, Plekho1, H2ac21, Gm15444, Sec22b, Gm15999, Phgdh, Gnai3, Gpsm2, Eeig2, Agl, Arln, 4933405D12Rik, Larp7, Zgrf1, Neurog2, ENSMUSG00000106095, Hadh, Cenpe, Ddit4l,
Gm43445, Dnajb4, Fubp1, Lrrc40, Gm43362, Gm11803, Dpy19l4, Virma, Tmem67, Ggh, Coq3, Fbxl4, Ndufaf4, ENSMUSG00000081592, Tzmp1, Ube2r2, Dcaf12, Myorg, Pigo, Stoml2, Arhgef39, Gba2, Rgp1, Grhpr, Fbxo10,
Ncbp1, Tstd2, Nans, Gm568, Tex10, Bspry, Pole3, 4933430I17Rik, Rraga, Haus6, Patj, Dnai4, Usp24, Zfyve9, Mir761, Ttc39a, 9630013D21Rik, Gm26330, Kdm4a, Rimkla, Cited4, Trit1, Heyl, Pou3f1, ENSMUSG00000098760,
Gm12915, Gnl2, Map7d1, Clspn, Rbbp4, Zbtb8os, 1700003M07Rik, Snora44, ENSMUSG00000064949, Eya3, Gpr3, Sfn, Pafah2, Runx3, Ifnlr1, Lypla2, ENSMUSG00000059291, Id3, E2f2, Ephb2, Sh2d5, Kif17, Ubxn10, ENSMUSG00000093071, Padi4,
Gm26226, Tmem82, Plekhm2, 2510039O18Rik, Lzic, Nmnat1, Tnfrsf14, Hes5, 9430015G10Rik, Fam133b, Gm43017, ENSMUSG00000096846, Tomm7, Asb10, Prkag2os2, Rbm33, Selenoi, Kcnk3, Gm43809, Mrpl33, Fosl2, Yes1, ENSMUSG00000107277, Gm42965, Nat8l,
Sh3bp2, Trmt44, Afap1, H2af-ps1, Smim20, Fam114a1, Mir574, Shisa3, ENSMUSG00000106947, Slain2, ENSMUSG00000052154, Gm42571, ENSMUSG00000107061, Polr2b, Noa1, ENSMUSG00000106282, Stap1, 2010109A12Rik, Ccni, Mrpl1, Vamp9, Plac8, Gbp11, Zfp326, Gm22557,
Plcxd1, ENSMUSG00000104576, Gm42797, Alkbh2, Acads, Prkab1, Fbxw8, Spring1, Rnft2, Med13l, Gm43579, Oas1d, Cux2, A930024E05Rik, Mir7032, Sbno1, ENSMUSG00000099144, Dhx37, Asl, Hspb1, Dtx2, Prkrip1, Fis1, Ap1s1, Ache,
Mepce, Gpc2, Stag3, Gm43720, Fam20c, Cyp2w1, Iqce, Pdap1, Bud31, Gtf3a, Pomp, Fry, Rfc3, Glcci1, Cav2, ENSMUSG00000098525, Lsm8, ENSMUSG00000106874, Cped1, Wasl, Prrt4, Ccdc136, Tnpo3, Strip2, Nrf1,
Wdr91, Cnot4, Zc3hav1l, Mrps33, Trbv31, Zfp783, Zfp467, Zfp862-ps, Atp6v0e2, 1700026J14Rik, Lrrc61, Gimap1, Gm28053, ENSMUSG00000044867, Plekha8, Ppm1k, Pyurf, Gm42889, Igkv12-89, Thnsl2, Gm44186, Kdm3a, Vamp5, Elmod3, Retsat,
Tmsb10, Suclg1, Mrpl53, ENSMUSG00000087578, Gm43890, Mthfd2, Gmcl1, Gm44036, Gm44152, Cnbp, ENSMUSG00000107798, Copg1, Ruvbl1, Gm44204, Slc41a3, ENSMUSG00000097693, 1810044D09Rik, Xpc, Lsm3, Gm20696, Eif4e3, ENSMUSG00000107558, Lmcd1, Brk1, Hrh1,
Plxnd1, Rassf4, Cacna1c, Ninj2, Atp6v1e1, Usp18, Tpi1, Gapdh, Tspan9, ENSMUSG00000107946, Gabarapl1, ENSMUSG00000097675, Etv6, Borcs5, Ddx47, Recql, Golt1b, Rassf8, ENSMUSG00000085658, Oscar, Tfpt, Prpf31, Cnot3, ENSMUSG00000085039, Ube2s,
Zfp329, Zfp446, Chmp2a, Lig1, Zswim9, Sae1, Ap2s1, Fkrp, Prkd2, Rtn2, Ckm, Gm16174, Zfp428, Irgq, Gm53033, Arhgef1, Gsk3a, Dmac2, B3gnt8, Tgfb1, Itpkc, Coq8b, Zfp780b, Samd4b, Sipa1l3,
Zfp82, Gm26920, Zfp566, Zfp260, Ovol3, Hcst, ENSMUSG00000109467, Gapdhs, Zfp507, E130304I02Rik, AI987944, Gm17102, Zfp141, Etfb, Etfbl, Gm5331, Tsg101, Fancf, Siglech, Atp10a, Gm44627, Lysmd4, 1700112J16Rik, Lrrc28, ENSMUSG00000086628,
Slco3a1, Isg20, Fanci, Ttll13, Vps33b, Blm, Ap3b2, Homer2, 3110040N11Rik, Gm45016, Acer3, Gm15635, Xrra1, Spcs2, ENSMUSG00000110239, Rrm1, Gm45527, Dennd5a, Ipo7, 1110004F10Rik, ENSMUSG00000087621, Syt17, Ccp110, Plk1, ENSMUSG00000086942,
ENSMUSG00000108452, Sgf29, 2510046G10Rik, Ppp4c, Gm57854, Mvp, Rusf1, Mcmbp, Zranb1, Edrf1, Ptpre, Fuom, Hras, Lrrc56, Phrf1, Tollip, Krtap5-22, ENSMUSG00000090455, Tspan32, Cd81, R74862, Tssc4, Tnfrsf23, Osbpl5, Nadsyn1,
Arhgef18, Cers4, Shcbp1, Nek3, Smim19, Slc20a2, Plpbp, ENSMUSG00000091154, Slc25a4, Ing2, ENSMUSG00000074357, Neil3, Hpf1, Sh3rf1, Palld, Marchf1, 1700125H03Rik, Lzts1, Borcs8, Rfxank, ENSMUSG00000087408, Fkbp8, Isyna1, Unc13a, Zfp617,
Or2z9, Med26, Gcdh, Prdx2, Gnao1, Gm30606, Polr2c, Ccdc102a, Got2, Gm10631, Mir7074, Slc7a6os, Prmt7, Utp4, Chtf8, Derpc, Terf2, Mir7075, Psmd7, Marveld3, Zfp612, Ddx19b, Bcar1, ENSMUSG00000092329, ENSMUSG00000110656,
Vps9d1, Zfp276, Spire2, Fsaf1, Gnpat, Zfp560, ENSMUSG00000110910, Mrpl4, Icam1, Atg4d, Tmed1, ENSMUSG00000111812, ENSMUSG00000097155, Spc24, Ecsit, Bbs9, Vps26b, Ncapd3, Ddx25, Ccdc15, Nectin1, Nlrx1, Gm47205, Phldb1, Fxyd6,
Zpr1, ENSMUSG00000110864, Zw10, ENSMUSG00000105991, Pih1d2, Nkapd1, Fdxacb1, Cfap68, Alg9, Cul5, Gm16124, Psma4, AY074887, Ppcdc, Edc3, Cd276, Arih1, Tipin, Dis3l, Fbxl22, Ice2, Gtf2a2, ENSMUSG00000111043, Zfp280d, Gm27253,
Scg3, Gm34829, ENSMUSG00000065037, C920006O11Rik, Lca5, Me1, 9430037G07Rik, ENSMUSG00000097777, Gk5, Zbtb38, Pxylp1, Nphp3, Gm33054, Pcbp4, Gnai2, Traip, Apeh, Bsn, Gm37247, Impdh2, Wdr6, Celsr3, Kif9, Gm2415, Wdr48,
Gm2449, Slc25a38, Rpsa, Rpl14, Ulk4, ENSMUSG00000110863, ENSMUSG00000092042, Gm47117, Abhd5, Tcaim, Gm47159, Ndufb11, Rbm10, Uxt, A230072C01Rik, Slc25a5, Ube2a, Rpl39, Flna, Fam50a, ENSMUSG00000015290, Vbp1, Prrg1, Eif2s3x, Dlg3,
Snx12, Nono, Abcb7, Armcx1, Gprasp1, Armcx5, Tmem164, Ribc1, Smc1a, Klf8, Map3k15, Pdha1, Reps2, Fancb, Mospd2, Tceanc, Egfl6, Tcf24, ENSMUSG00000104025, Slco5a1, Lactb2, Gm29649, Lmbrd1, Prim2, 1700001G17Rik,
Bend6, Ankrd39, Chst10, Creg2, ENSMUSG00000097083, Tpp2, Gm17767, Myo1b, Hecw2, Gtf3c3, Sgo2a, Ndufb3, Hycc2, Als2, Sumo1, Gm37977, Cd28, Marchf4, Igfbp2, Cyp27a1, Ankzf1, Atg9a, Asic4, Obsl1, Mir5126,
Dnajb3, Gm29538, Agap1, Gpr35, Sned1, Gm53038, Pign, Dsel, Gm26080, Mir6346, Slc35f5, Ccnt2, 2900009J06Rik, Rab3gap1, Ubxn4, Srgap2, Fam72a, Nucks1, ENSMUSG00000088779, Klhdc8a, F730311O21Rik, Tmcc2, Snrpe, Tmem183a, ENSMUSG00000054412,
Smg7, Ier5, Mr1, Acbd6, Cep350, ENSMUSG00000102833, Tdrd5, ENSMUSG00000103705, Mrps14, Cenpl, Dars2, Suco, Tiprl, Creg1, Hsd17b7, 3110045C21Rik, Gm10522, Cd48, ENSMUSG00000103083, Gm37010, Pex19, 4933439K11Rik, Fh1, Gm37519, Enah,
Susd4, Gm37542, Rab3gap2, Cenpf, Gm37168, Lpgat1, Hhat, Camk1g, Rmnd1, Dcph1, Lats1, Fuca2, Ifngr1, Myb, Med23, ENSMUSG00000112803, 9330159F19Rik, Rnf146, Gm30698, Zup1, Traf3ip2, Foxo3, ENSMUSG00000086434, Qrsl1, Rtn4ip1,
Atg5, Gm48065, Tbc1d32, ENSMUSG00000093406, Gm36750, Eif4ebp2, Kifbp, ENSMUSG00000105203, Slc25a16, Bicc1, Rab36, Adora2a, Krtap10-30, Krtap10-29, Krtap10-34, Krtap10-10, Cstb, Hacl2, Med16, ENSMUSG00000095023, ENSMUSG00000095615, Polr2e, Apc2, 2310011J03Rik, ENSMUSG00000089228,
Lsm7, Dapk3, Gipc3, Tektip1, Dohh, Gm16104, Gm4924, Nfyb, Polr3b, ENSMUSG00000097309, Syn3, Gm19989, 1700113H08Rik, Dram1, Gm17745, Amdhd1, Ccdc38, Gm16155, Gm29684, Galnt4, Gm34574, Gm34921, Cep290, Tmtc3, Pawr,
Atxn7l3b, ENSMUSG00000097185, Tmem19, Lgr5, Yeats4, Gm48772, Ifngas1, Gm47480, Helb, Gns, Nxph4, ENSMUSG00000086499, Stat6, Zbtb39, Timeless, Rps26, Drg1, Osbp2, Sec14l2, Sf3a1, Ccdc157, Osm, Lif, Dbnl, Aebp1,
Pold2, Gck, Vwc2, Etaa1, ENSMUSG00000086468, Ehbp1, ENSMUSG00000085665, Xpo1, ENSMUSG00000086725, Eml6, Stc2, Fgf18, ENSMUSG00000082750, Clint1, Sox30, Adam19, Garin3, Med7, Mrnip, Jade2, ENSMUSG00000086395, Septin8, Il4, Mfap3, Fam114a2,
Cnot8, Mrpl22, Gm5038, Sh3bp5l, Iba57, Cops3, Dhrs7b, Tmem11, Epn2, Grap, Snord49b, Snord49a, 2410006H16Rik, ENSMUSG00000086674, Pmp22, Elac2, C78197, Ntn1, Chd3, Slc2a4, Dvl2, Gm21988, Rnasek, Pimreg, Txndc17,
4933427D14Rik, Gm57849, Ankfy1, Ovca2, Slc43a2, Pitpna, Dbil5, Gemin4, Nsrp1, Mir423, Ankrd13b, Pipox, Flot2, Eral1, Rab34, Aldoc, Atad5, Zfp207, Fndc8, ENSMUSG00000088136, Ska2, ENSMUSG00000095969, ENSMUSG00000088184, Tom1l1, Tac4,
Skap1, ENSMUSG00000075586, Osbpl7, ENSMUSG00000085586, ENSMUSG00000093004, Psmb3, Plxdc1, Rpl19, Stac2, Neurod2, Gm12359, Casc3, Gjd3, Igfbp4, Krtap4-6, Krtap4-8, Krtap4-9, Krtap16-1, Nt5c3b, Retreg3, Tubg1, Plekhh3, Etv4, 4930417O22Rik, Mpp3,
Rundc3a, Arf2, Myl4, Mrc2, Ern1, Cep112, Axin2, Kcnj2, Dnai2, Fdxr, ENSMUSG00000085072, Slc25a19, Tmem94, Llgl2, Fbf1, Prcd, ENSMUSG00000056032, Socs3, Cbx4, Gm11766, Aatk, Bahcc1, Nploc4, Dus1l, Wdr45b,
Fn3krp, Efr3b, Cenpo, Ptrhd1, Sdc1, ENSMUSG00000096940, Lratd1, Pdia6, Gm17746, Rnaseh1, Trappc12, Pxdn, Gm47928, Polr1f, Crppa, ENSMUSG00000091007, Nova1, Ap4s1, Arhgap5, Akap6, Sptssa, Eapp, Snx6, ENSMUSG00000112348, Sec23a,
L2hgdh, Dmac2l, Daam1, Jkamp, L3hypdh, Rhoj, Actn1, Cox16, Zfyve1, Fcf1, Arel1, Gm26531, Adck1, Gm5655, Galc, Gm47439, Spata7, Ttc7b, Rps6ka5, Chga, Itpk1, Ddx24, Ifi27, Ifi27l2a, Eml1,
Eif5, Ighm, Zfp386, Gm48079, AW209491, Zkscan3, H2ac13, H2bc13, ENSMUSG00000105014, H2ac14-ps, H2bc14, Prss16, Abt1, H4c8, Gm11335, H2bc9, H4c4, ENSMUSG00000104997, Gmnn, D130043K22Rik, Mrs2, Gmds, ENSMUSG00000113965, Gm54771, Tbc1d7,
Cd83, Gm48623, Higd2a, Nop16, Tspan17, Rgs14, Pdlim7, Txndc15, Idnk, Gm48295, Kif27, ENSMUSG00000021557, ENSMUSG00000114526, Gas1, Gm48488, Ptch1, Slc35d2, ENSMUSG00000110393, Fastkd3, Mtrr, Pdcd6, Sdha, Ccdc127, Gm47469, Gm48302,
ENSMUSG00000081816, 9330111N05Rik, Gm4211, Cetn3, ENSMUSG00000097793, Gm55122, Zfyve16, Lhfpl2, Tbca, Aggf1, Btf3, Gm9828, Kdg4, Plk2, Gm15287, Mtrex, Dhx29, Mcidas, Il3ra, ENSMUSG00000114586, Gm7084, Kat6b, Samd8, Actr8, Cacna1d,
Tkt, Nt5dc2, Dph3, Oxnad1, Gm49024, Ghitm, ENSMUSG00000089901, Fermt2, ENSMUSG00000115100, Gm10371, Gm49132, Sall2, Trav3-4, Trav13-5, Oxa1l, Acin1, 1700123O20Rik, Slc22a17, Myh7, ENSMUSG00000053588, Gmpr2, Nedd8, Ltb4r2, Sdr39u1, Sap18,
Mir3077, Rnaseh2b, Ctsb, Pinx1, Elp3, Ccar2, Bmp1, Sucla2, Slc25a30, Gpalpp1, Nufip1, Gm48968, Naa16, Tdrd3, Bora, Mzt1, Fbxl3, 4930449E01Rik, Tgds, Cldn10, Gm9395, Ghr, Lifr, Drosha, 6030458C11Rik,
Ctnnd2, Tspyl5, Stk3, ENSMUSG00000115811, Gm34093, Cthrc1, Emc2, Gm10373, Sybu, Gm9920, Sntb1, Has2os, Tbc1d31, Tmem71, Ly6d, Top1mt, Fbxl6, Ppp1r16a, 1110038F14Rik, Gm49540, Ift27, Gm49694, Kctd17, Cdc42ep1, ENSMUSG00000097085,
Gcat, Galr3, Ankrd54, Eif3l, Slc25a17, Shisa8, Septin3, Nfam1, Gm49463, Ttll1, Parvb, Parvg, Nup50, Fbln1, AU022754, Lncppara, Selenoo, Plxnb2, Kif21a, Gxylt1, Tmem117, Kansl2, Gm29331, Lmbr1l, Kcnh3,
Racgap1, Tmt1a, Smim41, Tns2, Itgb7, Rarg, Sp1, Hnrnpa1, Ppl, Rsl1d1, 2610020C07Rik, Cpped1, Parn, Comt, Gm43388, Map6d1, ENSMUSG00000116913, Abcc5, Chrd, Gm46544, BC106179, P3h2, Tmem44, Tnk2os, Snx4,
Wdr5b, Polq, Ndufb4, Pros1, Usp25, Jam2, Rwdd2b, Ifnar1, Dnajc28, Chaf1b, ENSMUSG00000116838, Tagap, Ccr6, ENSMUSG00000116860, T2, Mrpl18, Tcp1, Acat2, Tcte2, Gm49936, Gm5091, Chd1, Lix1, Zfp948, Zfp945,
Traf7, Snord60, Rab26os, Meiob, Cacna1h, Metrn, Neurl1b, ENSMUSG00000118107, Atp6v0e, Gm17382, Bak1, ENSMUSG00000097714, ENSMUSG00000095947, Pi16, Fgd2, Gm49999, Zfp414, Hnrnpm, Rab11b, ENSMUSG00000090952, Kifc1, Zbtb22, Slc39a7, Rxrb, Gm20427,
H2-Oa, Gm20496, Atf6b, Gm25744, Abhd16a, Csnk2b, Gpank1, Bag6, ENSMUSG00000086867, Flot1, Ppp1r10, Polr1has, Polr1h, ENSMUSG00000106106, Runx2, Nfkbie, Rsph9, Slc22a7, Ttbk1, Mir6976, Mrps10, Gm20098, Gm41600, Ebi3, Stap2,
Mpnd, Chaf1a, Fem1a, Alkbh7, Tubb4a, Gpr108, Pja2, Gm17133, ENSMUSG00000117335, Washc1, Mtcl1, Gm49937, E330032C10Rik, Ehd3, Slc30a6, Cebpzos, Prkd3, Hnrnpll, Map4k3, ENSMUSG00000054957, Rpl21-ps7, ENSMUSG00000117446, C330024C12Rik, Msh2, 2700099C18Rik,
Gm1976, Gm20939, Gm50064, Gm18763, Gm50033, Abhd3, 4930563E18Rik, Mir1901, Gm49968, Gm49970, Impact, Zfp521, Kctd1, Rnf125, Rnf138, Garem1, Klhl14, Nol4, Rprd1a, Fhod3, ENSMUSG00000054745, Stard4, Brd8, Kif20a, Gm50145,
Prob1, Gm50399, Gm41693, Pfdn1, Hbegf, Sra1, Wdr55, Pcdhgc3, Hdac3, Fchsd1, ENSMUSG00000118056, Dele1, 1700086O06Rik, Gm15334, Gm50396, Gpr151, Ythdc2, Commd10, ENSMUSG00000117588, Sema6a, Phax, Smim3, Dctn4, Rbm22, Ndst1,
ENSMUSG00000102778, Gm9949, ENSMUSG00000118101, Lman1, Prelid3a, Rab27b, Mex3c, Ska1, Acaa2, ENSMUSG00000088689, Gm23119, A330094K24Rik, Setbp1, Gm50209, Gm50211, Cyb5a, ENSMUSG00000117739, Gm50230, Gm50251, Clcf1, Ssh3, Rhod, A930001C03Rik, Actn3, Fibp,
Kat5, Nrxn2, Gm14965, Plcb3, Dnajc4, Spindoc, Mir6991, Stx5a, Polr2g, Bscl2, Incenp, Fads3, Dagla, ENSMUSG00000118027, Tmem132a, Ccdc86, Gm336, Ms4a7, Ms4a6b, Gna14, Prune2, Gm50277, Ostf1, Uhrf2, Gldc,
Fas, Mir1950, Rpp30, Hectd2, Tll2, Pgam1, Marveld1, R3hcc1l, Armh3, 4930505N22Rik, Nolc1, Sufu, Trim8, Wbp1l, Slk, Gsto2, Smc3, Slc18a2, Gm29261, Sfxn4, Frmd4a, Nudt5, Cdc123, Upf2, Gm38386,
Fbh1, Hacd1, ENSMUSG00000075525, Gm37437, Plxdc2, Pdss1, ENSMUSG00000069136, Nsmf, ENSMUSG00000092845, Npdc1, Gpsm1, Notch1, Gm20532, Rxra, Ak8, Cfap77, Urm1, Pkn3, Mir3089, Ntmt1, Aif1l, Ptges2, Pip5kl1, ENSMUSG00000075405, Zbtb34,
Cntrl, Morn5, Ndufa8, Lhx2, Zeb2os, ENSMUSG00000098566, Lypd6, Rbm43, Arl6ip6, Acvr1c, Acvr1, Pla2r1, Psmd14, Galnt3, Gm28638, Map3k20, ENSMUSG00000086546, Prkra, Itgav, Clp1, Ssrp1, Fnbp4, Rapsn, Gm9821, Mir6999,
Mapk8ip1, Lrrc4c, Rag1, Gm13996, D430041D05Rik, ENSMUSG00000077236, Prrg4, Pax6, Ccdc34, Ryr3, Fmn1, G630016G05Rik, ENSMUSG00000086328, Gm13986, Ankrd63, Plcb2, Gm28042, ENSMUSG00000087458, Jmjd7, Serinc4, Ctdspl2, Mageb3, Bloc1s6, Bloc1s6os, ENSMUSG00000087056,
Fbn1, Fam227b, Itpripl1, Snrnp200, 1810024B03Rik, Ciao1, Tmem127, Zc3h8, Ttl, Ckap2l, Gm14023, Ebf4, Atrn, ENSMUSG00000085566, Adissp, ENSMUSG00000087405, Ankef1, Smim26, Slc24a3, Cd93, Slc52a3, Srxn1, 6820408C15Rik, Xkr7, Gm14216,
Uqcc1, Nfs1, Romo1, Aar2, Mtcl2, Rbl1, Tgm2, Dhx35, Snx21, Slc35h1, Trp53rka, Gm11461, Tcea2, Pkia, Zc2hc1a, Zfp704, Impa1, Ca13, Pld1, Mecom, Gpr160, Gnb4, Ttc14, Dcun1d1, ENSMUSG00000085655,
Spry1, Gm42922, ENSMUSG00000103012, Gm38200, Lhfpl6, Gm42901, Dclk1, Nbea, Wwtr1, Gm43098, ENSMUSG00000102677, Gm35584, Etfdh, 4930579G24Rik, Plrg1, Dchs2, Gm37025, Etv3, Naxe, Gm37584, Entrep3, ENSMUSG00000086718, Cks1b, Gm55835, Tpm3,
Them5, Gm38411, Pip5k1a, Prune1, ENSMUSG00000097204, H3c15, H3c13, ENSMUSG00000064796, Terc, Rnf115, Polr3c, Gdap2, Wdr3, ENSMUSG00000104973, Gm43581, Rap1a, Wdr77, Atp5pb, Gm42890, Cimap3, ENSMUSG00000106093, AI504432, A630076J17Rik, ENSMUSG00000106426, Gstm4,
Gm12500, Taf13, S1pr1, Gm9889, Dph5, A930005H10Rik, Alg14, F3, Gm43823, Gm43011, Gm42629, Mcub, Aimp1, Tbck, Gm37228, Gm43723, Stpg2, Rpf1, Prkacb, Ttll7, Gm43573, Nexn, Pigk, Acadm, ENSMUSG00000083186,
Sdcbp, Cfap418, ENSMUSG00000106355, Gem, ENSMUSG00000085027, Otud6b, Cpne3, Atp6v0d2, Pnisr, Manea, Map3k7, ENSMUSG00000087049, Lyrm2, Slc35a1, Mob3b, Rigi, Topors, Ndufb6, Spink4, Aqp3, Ubap1, Enho, Gm12406, Arid3c, Galt,
ENSMUSG00000096974, Fam221b, Tmem8b, Reck, ENSMUSG00000086211, Tbc1d2, Fktn, Prpf4, Cdc26, Trim32, Bnc2, ENSMUSG00000054351, Elavl2, Cyp2j6, Tm2d1, ENSMUSG00000088548, Kank4, Gm24468, Sgip1, Slc35d1, Kti12, Nrdc, Ttc39aos1, Cdkn2c, Dmrta2,
ENSMUSG00000085256, Lurap1, Prdx1, ENSMUSG00000070834, Dmap1, Gm17114, Ipo13, Slc2a1, P3h1, AU022252, Gm37817, Rims3, Zmpste24, Rlf, ENSMUSG00000086443, Ppie, Mir6398, Mnmip1, Trappc3, AU040320, Ncdn, Hpca, Mir8119, Ccdc28b, Txlna,
Ptpru, Gmeb1, Rab42, ENSMUSG00000080615, Snora73a, Snhg3, Phactr4, Atp5if1, Gm12999, Tmem222, Trnp1, Gm22523, Lin28a, Gm13061, Gm13009, Hnrnpr, ENSMUSG00000085833, Wnt4, Eif4g3, Camk2n1, Tmco4, Padi2, Fam131c, Efhd2, Gm29367,
Tmem51, Tmem51os1, Zfp984, Gm20707, Fbxo44, Fbxo2, Cenps, Ube4b, Gpr157, Vamp3, Dnajc11, Zbtb48, Gm13096, Gpr153, Smim1, Megf6, Mrpl20, Mxra8os, Ints11, Cptp, Agrn, Samd11, ENSMUSG00000092698, Sri, Fgl2,
ENSMUSG00000105987, Snhg26, 2900005J15Rik, Nom1, Hadha, Hadhb, Preb, Gm9924, Mpv17, Psapl1, Mir7689, Crmp1, Zbtb49, Lyar, Rab28, Gm7854, Cc2d2a, Lap3, Ncapg, 1600023N17Rik, Sepsecs, Pcdh7, Gm43837, Gm3716, Gm43499,
Sgcb, Gm43799, Srp72, Dck, Parm1, Sowahb, Tmem150c, ENSMUSG00000088742, Coq2, Mrps18c, Helq, Gm43511, Wdfy3, ENSMUSG00000106492, Ptpn13, Gbp8, Gbp4, Ccdc18, Tmed5, Pigg, Gm43081, Crlf2, Zfp1007, Gm15446, Ddx51,
Noc4l, Ulk1, Chek2, Hscb, Gm42778, ENSMUSG00000099130, Mn1, Gm43094, Cmklr1, Usp30, Kctd10, Ube3b, Gm13827, Tesc, Gm42545, Gm42930, Camkk2, Gm43684, Rnf34, 4932422M17Rik, Gm42907, Gm37939, Vps37b, ENSMUSG00000106261, Gm37415,
Rilpl2, Atp6v0a2, Gm32585, Psph, Cct6a, Vkorc1l1, Tyw1, Clip2, Gm42884, Bcl7b, Trim50, Tmem120a, Lrwd1, Alkbh4, Serpine1, Srrt, Slc12a9, Sp110-ps2, Zcwpw1, Mir7037, Chst12, Radil, Rnf216, Zfp316, BC030343,
Zdhhc4, ENSMUSG00000089889, Cyth3, ENSMUSG00000097287, Eif2ak1, Aimp2, ENSMUSG00000079109, 4930573C15Rik, Rpl21, Rasl11a, ENSMUSG00000106899, Gm15408, Gm42787, ENSMUSG00000106734, Asns, Rpa3, Gm45062, A430035B10Rik, Ica1, Thsd7a, Gm5300, Gm42852, Hilpda, ENSMUSG00000092956, Smkr-ps,
Podxl, Tmem140, Stmp1, Ubn2, Rab19, Trbv1, Cycs, 5430402O13Rik, Rps8-ps3, Chn2, Igkv9-129, Igkv14-126-1, Igkv11-118, Igkv10-94, Igkv8-21, Igkv6-13, Gm42720, Rpl34-ps1, Mrpl35, Rnf181, Tprkb, Nat8f1, Dusp11, 4930553P18Rik, Gm44292,
Plxna1, Gm44123, Ccdc174, Gm44712, ENSMUSG00000045095, Slc25a26, Pdzrn3, Gm44169, Trnt1, Lrrn1, Sumf1, Itpr1, Vhl, Vgll4, Mir7660, Washc2, 9530062K07Rik, Depp1, ENSMUSG00000042087, Rasgef1a, Hdhd5, Bid, Slc6a12, Ptpn6, Ccnd2,
Ybx3, Mansc1, Gprc5a, Wbp11, Gm44069, Bcat1, Caprin2, Amn1, Nat14, U2af2, Gm45133, Epn1, Zscan18, ENSMUSG00000109594, Selenow, Nop53, ENSMUSG00000093249, Inafm1, Meiosin, Fbxo46, Vasp, Polr1g, A930016O22Rik, Relb, Apoc1,
Bcl3, Igsf23, Gm44651, Zfp180, Irgc, Atp1a3, Pafah1b3, Rab4b, Ttc9b, Zfp607a, ENSMUSG00000108968, Timm50, Fbxo17, Mrps12, Sars2, Ccer2, Sirt2, Nfkbib, Sdhaf1, Gm50483, Rbm42, Ffar2, Gm17077, Cebpg, ENSMUSG00000108333,
Gm35611, Pdcd5, Pop4, Gm28453, Zfp619, Zfp715, Ctu1, ENSMUSG00000108783, Klk4, 1700028J19Rik, 2410002F23Rik, Gm28496, Josd2, Myh14, Med25, Ap2a1, Tead2, Trpm4, Ppfia3, Mtag2, Gm45619, Snrnp70, Nucb1, Ppp1r15a, 0610005C13Rik,
Odad1, Kcnj11, Kcnc1, Prmt3, Fan1, Tjp1, 4833412C05Rik, Igf1r, Sv2b, Klhl25, ENSMUSG00000052629, Aen, ENSMUSG00000108616, Mesp2, Gm45845, Gm10160, ENSMUSG00000030636, Gm45838, Cemip, Fah, Prss23, Ints4, Rsf1, Clns1a, Rsf1os2,
Rnf169, P4ha3, Fam168a, Gm44545, Lrrc51, Numa1, Chrna10, Trim12c, Mrpl17, Ppfibp2, Dennd2b, Akip1, Ampd3, B430319F04Rik, ENSMUSG00000085945, Insc, A730082K24Rik, Xylt1, Rps15a, Coq7, Thumpd1, Rexo5, Eri2, Scnn1g, Gm44663

Transcription factor: Tcf3 (transcription factor 3)
